GOBP_DETECTION_OF_BIOTIC_STIMULUS
Mus musculus, MSigDB 2026.2.Mm, GO biological process

detection of biotic stimulus

Exact source: GO:0009595

Members (43):
- Ahr (aryl-hydrocarbon receptor)
- Atf2 (activating transcription factor 2)
- Casp4 (caspase 4, apoptosis-related cysteine peptidase)
- Cd209b (CD209b antigen)
- Cdhr2 (cadherin-related family member 2)
- Clec4n (C-type lectin domain family 4, member n)
- Clec7a (C-type lectin domain family 7, member a)
- Crtam (cytotoxic and regulatory T cell molecule)
- Dach1 (dachshund family transcription factor 1)
- Fap (fibroblast activation protein)
- Itgav (integrin alpha V)
- Lats2 (large tumor suppressor 2)
- Lbp (lipopolysaccharide binding protein)
- Ly96 (lymphocyte antigen 96)
- Naip1 (NLR family, apoptosis inhibitory protein 1)
- Naip2 (NLR family, apoptosis inhibitory protein 2)
- Naip5 (NLR family, apoptosis inhibitory protein 5)
- Naip6 (NLR family, apoptosis inhibitory protein 6)
- Nf2 (neurofibromin 2)
- Nlrc4 (NLR family, CARD domain containing 4)
- Nlrp3 (NLR family, pyrin domain containing 3)
- Nod1 (nucleotide-binding oligomerization domain containing 1)
- Nod2 (nucleotide-binding oligomerization domain containing 2)
- Nr4a1 (nuclear receptor subfamily 4, group A, member 1)
- Pak1 (p21 (RAC1) activated kinase 1)
- Parg (poly (ADP-ribose) glycohydrolase)
- Pglyrp1 (peptidoglycan recognition protein 1)
- Pglyrp2 (peptidoglycan recognition protein 2)
- Pglyrp3 (peptidoglycan recognition protein 3)
- Pglyrp4 (peptidoglycan recognition protein 4)
- Scarb1 (scavenger receptor class B, member 1)
- Smo (smoothened, frizzled class receptor)
- Srpx (sushi-repeat-containing protein)
- Ssc5d (scavenger receptor cysteine rich family, 5 domains)
- Stk3 (serine/threonine kinase 3)
- Tlr1 (toll-like receptor 1)
- Tlr2 (toll-like receptor 2)
- Tlr4 (toll-like receptor 4)
- Tlr6 (toll-like receptor 6)
- Tlr9 (toll-like receptor 9)
- Trem2 (triggering receptor expressed on myeloid cells 2)
- Tspo (translocator protein)
- Ywhab (tyrosine 3-monooxygenase/tryptophan 5-monooxygenase activation protein, beta polypeptide)
